# Charcot-Marie-Tooth disease dominant intermediate C

Organism: Homo sapiens
Source: Rat Genome Database disease ontology annotations
Evidence codes: EXP inferred from experiment; IAGP association of genotype and phenotype; ISS sequence or structural similarity

A Charcot-Marie-Tooth disease intermediate type that has material basis in heterozygous mutation in the YARS gene on chromosome 1p35.

Genes annotated directly (2):
- LOC126805688: IAGP from ClinVar PMID:28492532
- YARS1 (tyrosyl-tRNA synthetase 1): EXP from CTD; IAGP from ClinVar; IAGP from OMIM; 10 more

Identifier: DOID:0110199
Synonyms: autosomal dominant intermediate Charcot-Marie-Tooth disease type C; Charcot-Marie-Tooth neuropathy, dominant intermediate C; CMTDIC; DI-CMTC
Parent terms: is a Charcot-Marie-Tooth disease intermediate type; is a autosomal dominant disease
